# Caudal interpedicular narrowing

Organism: Homo sapiens
Source: Human Phenotype Ontology gene annotations

Narrowing (becoming gradually narrower) of the distance between vertebral pedicles that gets progressively more severe towards to caudal (lower) end of the vertebral column. Note that normally, the interpedicular distances get progressively wider as one proceeds down the spine.

Genes with this phenotype in their diseases (2):
- KIF22 (kinesin family member 22): spondyloepimetaphyseal dysplasia with multiple dislocations (OMIM:603546)
- PDE4D (phosphodiesterase 4D): PDE4D haploinsufficiency syndrome (ORPHA:439822, occasional)

Further genes annotated to more specific terms (1):
TONSL

Identifier: HP:0008457
Synonyms: Caudal narrowing of interpedicular distances
Parent terms: is a Narrow vertebral interpedicular distance
Child terms with annotated genes: Lumbar interpedicular narrowing (1)
